Organism: Homo sapiens
Source: miEAA, miRWalk GO mature

microRNAs (58):
- hsa-let-7a-5p
- hsa-let-7b-5p
- hsa-let-7c-5p
- hsa-let-7e-5p
- hsa-let-7f-5p
- hsa-miR-101-3p
- hsa-miR-10a-5p
- hsa-miR-10b-5p
- hsa-miR-122-5p
- hsa-miR-1226-3p
- hsa-miR-124-3p
- hsa-miR-125b-5p
- hsa-miR-1301-3p
- hsa-miR-130b-3p
- hsa-miR-148b-3p
- hsa-miR-155-5p
- hsa-miR-15b-5p
- hsa-miR-16-5p
- hsa-miR-17-5p
- hsa-miR-183-5p
- hsa-miR-186-5p
- hsa-miR-18a-3p
- hsa-miR-192-5p
- hsa-miR-193b-3p
- hsa-miR-199a-3p
- hsa-miR-210-3p
- hsa-miR-215-5p
- hsa-miR-221-3p
- hsa-miR-26b-5p
- hsa-miR-30a-5p
- hsa-miR-30b-5p
- hsa-miR-30c-2-3p
- hsa-miR-3176
- hsa-miR-3200-3p
- hsa-miR-320a-3p
- hsa-miR-320b
- hsa-miR-324-3p
- hsa-miR-324-5p
- hsa-miR-331-3p
- hsa-miR-335-5p
- hsa-miR-33a-5p
- hsa-miR-340-5p
- hsa-miR-34a-5p
- hsa-miR-375-3p
- hsa-miR-378a-3p
- hsa-miR-3928-3p
- hsa-miR-484
- hsa-miR-615-3p
- hsa-miR-671-5p
- hsa-miR-7-5p
- hsa-miR-760
- hsa-miR-877-3p
- hsa-miR-877-5p
- hsa-miR-92a-3p
- hsa-miR-93-5p
- hsa-miR-935
- hsa-miR-96-5p
- hsa-miR-98-5p

microRNA set: GO0030133 transport vesicle
